# gout

Organism: Xenopus laevis
Source: Alliance of Genome Resources disease annotations
Evidence codes: IEA electronic annotation

An arthritis that has material basis in uric acid crystal deposits located in joint.

Associated genes (9):
- mmp9.S (matrix metallopeptidase 9 gene 1 S homeolog): marker via orthology, IEA based on MMP9 (Hsa)
- mmp3.L (matrix metallopeptidase 3 L homeolog): marker via orthology, IEA based on MMP3 (Hsa)
- abcg2.S (ATP binding cassette subfamily G member 2 (Junior blood group) S homeolog): implicated via orthology, IEA based on ABCG2 (Hsa)
- mmp9.2.L (matrix metallopeptidase 9 gene 2 L homeolog): marker via orthology, IEA based on MMP9 (Hsa)
- abcg2.L (ATP binding cassette subfamily G member 2 (Junior blood group) L homeolog): implicated via orthology, IEA based on ABCG2 (Hsa)
- prps1.L (phosphoribosyl pyrophosphate synthetase 1 L homeolog): implicated via orthology, IEA based on PRPS1 (Hsa)
- a1cf.L (APOBEC1 complementation factor L homeolog): implicated via orthology, IEA based on A1CF (Hsa)
- mmp2.S (matrix metallopeptidase 2 S homeolog): marker via orthology, IEA based on MMP2 (Hsa)
- mmp9.2.S (matrix metallopeptidase 9 gene 2 S homeolog): marker via orthology, IEA based on MMP9 (Hsa)

Further genes annotated to more specific terms (3):
hprt1.L, hprt1.S, umod.3.L

Identifier: DOID:13189
Synonyms: articular gout; Gouts
Parent terms: is a purine-pyrimidine metabolic disorder; is a arthritis; is a Crystal Arthropathies
Child terms with annotated genes: autosomal dominant tubulointerstitial kidney disease 1 (1); HRPT-related hyperuricemia (2)
